Organism: Xenopus laevis
Source: Xenbase phenotype annotations

Genes whose perturbation gives this phenotype (2):
- dsp.S (desmoplakin S homeolog): morpholino injection PMID:30935896; CRISPR PMID:30935896; mRNA injection PMID:30935896
- dsp.L (desmoplakin L homeolog): morpholino injection PMID:30935896; CRISPR PMID:30935896; mRNA injection PMID:30935896

Phenotype: decreased size of the embryo
An abnormal reduction in the size of the embryo.
Identifier: XPO:0128054
Synonyms: abnormally small embryo
